# Glycogen Storage Disease Type 1A (GSD1A) or Von Gierke Disease

Organism: Mus musculus
Source: PathWhiz, Enrichment Map gene sets
Note: members projected from human orthologs

Genes (14):
Slc25a11 Gpi1 Pck1 G6pc1 Galm Pank4 Eno1b Hk2 Aldoa Fbp1 Mdh2 Pgam2 Mpc1 Tpi1

Identifier: PW121967
